cardiac epithelial to mesenchymal transition
Homo sapiens, Harmonizome dataset GO Biological Process Annotations 2023

A transition where a cardiac epithelial cell loses apical/basolateral polarity, severs intercellular adhesive junctions, degrades basement membrane components and becomes a migratory mesenchymal cell. (Gene Ontology, GO_0060317)

Link: http://amigo.geneontology.org/amigo/term/GO_0060317
Set type: biological process
Association: gene-biological process associations from curated gene annotations
Measurement: association by literature curation

Genes (20):
- TGFB2 (transforming growth factor beta 2)
- SPRY1 (sprouty RTK signaling antagonist 1)
- SNAI2 (snail family transcriptional repressor 2)
- HAS2 (hyaluronan synthase 2)
- HEY2 (hes related family bHLH transcription factor with YRPW motif 2)
- HEYL (hes related family bHLH transcription factor with YRPW motif like)
- FGF8 (fibroblast growth factor 8)
- ACVRL1 (activin A receptor like type 1)
- TBX3 (T-box transcription factor 3)
- BMP4 (bone morphogenetic protein 4)
- NOTCH1 (notch receptor 1)
- TGFBR3 (transforming growth factor beta receptor 3)
- OLFM1 (olfactomedin 1)
- PDCD4 (programmed cell death 4)
- SNAI1 (snail family transcriptional repressor 1)
- RBPJ (recombination signal binding protein for immunoglobulin kappa J region)
- ENG (endoglin)
- TGFBR1 (transforming growth factor beta receptor 1)
- BMP2 (bone morphogenetic protein 2)
- HEY1 (hes related family bHLH transcription factor with YRPW motif 1)
